Depdc5
Mus musculus, miEAA, NPInter mature

microRNAs (12):
mmu-miR-3470a, mmu-miR-298-5p, mmu-miR-1906, mmu-miR-302c-3p, mmu-miR-27b-3p, mmu-miR-742-3p, mmu-miR-182-5p, mmu-miR-27a-3p, mmu-miR-342-3p, mmu-miR-761, mmu-miR-1968-5p, mmu-miR-31-3p
